Organism: Mus musculus
Source: Gene Ontology annotations
Aspect: biological process
Evidence codes: IEA electronic annotation; ISO sequence orthology; ISS sequence or structural similarity

Genes annotated directly (2):
- Gbf1 (golgi-specific brefeldin A-resistance factor 1): involved in, ISO
- Stx17 (syntaxin 17): involved in, ISS; IEA; ISO

GO term: endoplasmic reticulum-Golgi intermediate compartment organization
A process that is carried out at the cellular level which results in the assembly, arrangement of constituent parts, or disassembly of the endoplasmic reticulum (ER)-Golgi intermediate compartment.
Identifier: GO:0097111
Synonyms: endoplasmic reticulum-Golgi intermediate compartment organisation; ER-Golgi intermediate compartment organization; ERGIC organization
Parent terms: is a organelle organization
